SP7 (Sp7 transcription factor)
Homo sapiens, ChEA3, Enrichr query co-occurrence library

Content: the 300 genes that most often appear with the factor in gene lists submitted for enrichment analysis

Co-occurring genes (299):
CXXC1, FOS, DLEC1, COL1A1, ALPL, PLPPR3, DMTF1, TINAGL1, FGFR1, BMP4, PXDN, EGR1, DUSP6, IGFBP5, TMEM119, SOX9, PTH1R, CCN2, LOXL2, BHLHE40, COL2A1, AURKB, NKD2, IGFBP4, BMP2,
LPAR1, DLX3, CDKN1A, SFRP2, IBSP, ITGA11, EGR2, NR4A2, CYP26B1, NPPC, EFEMP1, MEST, LOX, PTP4A3, PRSS35, COL24A1, CCND2, LGR6, NCOA3, CREB3L1, ID3, CACNA1A, DLX5, KAZALD1, COL5A1,
FGFR3, SATB2, RERG, TGFBI, SERPINF1, TCF7, RUNX1, CPA4, DDIT4, COL1A2, MLF2, LUM, CXCR4, TNC, MCAM, DKK1, LRP4, IGF2, SERPINE1, DDR2, RGS16, CD36, THBS1, FOSB, UNC5B,
WIF1, MYL9, COL11A1, MRTFA, SMAD6, PHOSPHO1, HHIP, ADAMTS1, KIF26B, MAFB, MAMDC2, NR4A1, SLC40A1, FOXC1, ENC1, FZD9, THSD4, HHAT, INSC, CCN4, ADAMTSL4, BTG2, KLF4, DKK2, DUSP4,
TPPP3, OSER1, APCDD1, CCND1, PRDM1, RUNX2, RGS2, ALX4, AQP1, PHLDA1, BTF3P11, CFH, SERTAD4, CCN1, ADAM12, TAGLN, PANX3, IGFBP3, CDH11, ANGPTL4, SLC6A2, EDNRA, SPARC, SLC29A1, SLC2A1,
GSN, COL15A1, SCUBE3, CSPG4, TOP2A, PDGFC, SALL1, BCL6, CEMIP, BDNF, MMP13, TNFRSF19, VDR, SMAD7, ATF3, FBLN2, NTN1, GADD45G, SOAT2, MMP9, HAPLN1, LRRC15, SOCS3, KCNN3, MYC,
COL3A1, CXCL10, ZBTB7C, LFNG, ID1, NFATC4, IGFBP2, OLFML2A, CRABP2, ABCA1, DHRS3, TPM1, HEY2, CTHRC1, SEMA6A, TCF7L2, SPRY2, FGFR2, NPTX1, GATD3, SGK3, NELL2, SERPINE2, GLI2, PDGFRA,
HOOK2, COL4A2, OMD, EPHA3, NKD1, MEF2C, INHBA, VCAN, SPRY4, PMEPA1, VSIG2, MELTF, ERLN, ANK1, DLK1, KRT18, VEGFA, FN1, TXNIP, HSPG2, JUN, NPTX2, COL13A1, COL8A1, MEGF10,
RGS18, NGF, RUNX3, CNN1, DLX2, HECA, OLFML3, NPNT, CXCL12, LGALS12, FST, CELSR1, NDNF, EPHA2, PLXNA2, CHD6, NFIA, SEMA3E, COL4A1, CDO1, NGFR, FMOD, OLFML2B, BMP3, SLC36A2,
ANGPT1, PLXNA1, PRRX1, SNAI1, PCSK6, CHST2, MYB, OGN, GPNMB, BMF, AMOTL2, C1QTNF1, HDAC9, SMIM29, TGFB2, TRAF3, BMP8A, CADM1, COL6A2, IGF1, AOC3, EGR3, MATN2, ENPP2, NGEF,
FHL2, SPRY1, PTX3, CD9, ID2, MTSS1, RARG, CTSK, LEF1, GPRC5C, S100A4, FLT1, SOX5, DPYSL2, MSX2, CEBPD, GEM, TBX2, GAS1, TNN, PTPRD, NCAM1, DUSP5, ACTA2, PRRX2,
LOXL1, ADAMTS2, ZFP36L1, PTCH1, POLR2D, GFRA1, SNED1, DLX1, MGLL, EBF3, RTN4RL1, SSTR2, FOXD1, PDPK1, NES, COL5A2, S100G, TEAD1, MAF, GLI1, IRS1, ZEB2, FOSL2, GC
